Organism: Homo sapiens
Source: Harmonizome
Chemical-gene interactions curated from literature

## 2,4-diaminotoluene
An aminotoluene that is para-toluidine with an additional amino group at position 2. (Chemical Entities of Biological Interest Ontology, CHEBI_34237)
Genes: AHR, CYP1A1, CYP1A2, SHBG, TK1

## H 35-25
Genes: AOC1

## 17-desoxyestradiol
A 3-hydroxy steroid resulting from deoxygenation at position 17 of estradiol or estrone. (Chemical Entities of Biological Interest Ontology, CHEBI_62844)
Genes: AFP, AR, SHBG

## amorphigenin
Genes: ABCB1

## 5-aminoisoquinolinone
Genes: PARP1

## actinidine
A member of the class of cyclopentapyridines that is 6,7-dihydrocyclopenta[c]pyridine bearing two methyl substituents at positions 4 and 7. (Chemical Entities of Biological Interest Ontology, CHEBI_2443)
Genes: OCLN

## cylindrospermopsin
Genes: CGB3, EHMT2, KAT5, KAT8

## Omite
Genes: NR1I2

## phthalazine
An azaarene that is the 2,3-diaza analogue of naphthalene. The parent of the class of phthalazines. (Chemical Entities of Biological Interest Ontology, CHEBI_36597)
Genes: TNF

## Monomethylhydrazine
Genes: AOC3, MAOA, MAOB

## Tetrahydronaphthalenes
Genes: AR, CYP11B1, CYP11B2, CYP17A1, CYP19A1, TRPV1

## tetrachloroguaiacol
Genes: CASP3

## Thiadiazoles
Genes: LIPA

## lipostabil
Genes: NFKB1, RELA

## CD4528
Genes: RXRA, VDR

## AP20187
Genes: FGFR1

## aciculatin
Genes: MAP2K4, MAPK8, NFKBIA, NOS2, PTGS2, RELA

## SB 277011
Genes: DRD3

## Nadolol
Nadolol is a diastereoisomeric mixture consisting of equimolar amounts of the four possible 2,3-cis-isomers of 5-[3-(tert-butylamino)-2-hydroxypropoxy]-1,2,3,4-tetrahydronaphthalene-2,3-diol. (Chemical Entities of Biological Interest Ontology, CHEBI_7444)
Genes: ADRB1, ADRB2, IL10, IL12B, SLC22A1

## Carbolines
Genes: AHR, SLC6A3

## Guanidine
An aminocarboxamidine, the parent compound of the guanidines. (Chemical Entities of Biological Interest Ontology, CHEBI_42820)
Genes: ALB, SLC22A16

## matrine
An alkaloid that has formula C15H24N2O. (Chemical Entities of Biological Interest Ontology, CHEBI_6700)
Genes: KCNH2, TOP1

## vortioxetine
An N-arylpiperazine in which the aryl group is specified as 2-[(2,4-dimethylphenyl)sulfanyl]phenyl. Used (as its hydrobromide salt) for treatment of major depressive disorder. (Chemical Entities of Biological Interest Ontology, CHEBI_76016)
Genes: ADRB1, HTR1A, HTR1B, HTR3A, HTR7, SLC6A4

## ganglioside, GD1a
Genes: CD14, TLR4

## Fluoxymesterone
An anabolic androgenic steroid that has formula C20H29FO3. (Chemical Entities of Biological Interest Ontology, CHEBI_5120)
Genes: HSD11B2

## Lipofundin
Genes: IL1B, SELP

## 2-hydroxychavicol
Genes: CYP2D6, PTGS2

## EMD 53998
Genes: MYBPC3

## diniconazole
A racemate comprising equimolar amounts of (R)- and (S)-diniconazole. A fungicide used to control a range of diseases including mildew, bunts and smuts. (Chemical Entities of Biological Interest Ontology, CHEBI_81913)
Genes: CYP2C19, SOX17

## norfluoxetine
Genes: CYP3A4, CYP3A5, HTR2C, KCNH2


Collection: CTD Gene-Chemical Interactions
